Panic Attacks
Homo sapiens, Enrichr library DisGeNET

Set type: genes associated with a disease
Resource: https://www.disgenet.org

Genes (19):
KCTD17, DBI, HTR1A, CCKBR, ACE, ADRA2A, DRD2, SLC6A4, MAOA, SLC6A1, TOR1A, GLO1, ADORA2A, INS, CCK, SGCE, PTK7, TP53, COMT
